BL2290 (BTBD12)
Homo sapiens, Harmonizome dataset NURSA Protein Complexes

Set type: protein complex
Association: protein-protein complex associations by identification of protein in complex recovered using IP-MS
Measurement: protein complex by immuno-precipitation followed by mass spectrometry

Genes (414):
ACTB, ACTC1, ACTG1, ACTG2, ACTL6A, ACTN4, ALDOA, ALYREF, AMBRA1, ANLN, ANXA1, ANXA2, AP2A1, AP2A2, API5, ARFGAP2, ARFGAP3, ARHGEF2, ARID2, BAG6, BLM, BRIX1, C4B, C9, CAD,
CALD1, CCAR2, CCT3, CCT4, CCT6A, CCT8, CDC42EP4, CDC5L, CDK11A, CDK12, CEP170, CEP57L1, CHD4, CHERP, CKAP5, CLASP1, CLASP2, CLINT1, CLTC, CNOT1, COIL, COPA, CPSF6, CSE1L, CTTN,
DARS1, DDB1, DDX17, DDX18, DDX21, DDX23, DDX24, DDX31, DDX39A, DDX3X, DDX41, DDX46, DDX5, DDX50, DDX52, DDX56, DHX15, DHX9, DIDO1, DKC1, DLAT, DLD, DLST, DMXL1, DNM2,
DOCK7, DSG1, DSP, EBNA1BP2, ECT2, EEF1A1, EEF1A2, EEF1D, EEF1G, EEF2, EFTUD2, EIF4A1, EIF4A2, EIF4A3, EIF4G1, ELAVL1, ELOA, EME1, ENO1, EPRS1, ERCC1, ERCC4, ESPL1, EXOSC10, EXOSC2,
EXOSC6, EXOSC8, EXOSC9, FAM89A, FASN, FBL, FHL3, FIP1L1, FLYWCH2, FNBP4, FUBP1, FUS, GAPDH, GARS1, GATAD2A, GATAD2B, GCN1, GEMIN5, GLYR1, GPATCH8, GPI, GTF2I, GTF3C1, GTF3C2, GTF3C3,
GTF3C5, GTPBP2, GTPBP4, H1-1, H1-10, H1-3, HCFC1, HDAC1, HDAC2, HDLBP, HELLS, HK1, HLTF, HMG20A, HNRNPA0, HNRNPA1, HNRNPA2B1, HNRNPD, HNRNPF, HNRNPK, HNRNPL, HNRNPM, HNRNPR, HNRNPU, HP1BP3,
HSP90AA1, HSP90AB1, HSP90B1, HSPA1A, HSPA1B, HSPA1L, HSPA2, HSPA5, HSPA6, HSPA8, HSPA9, HSPB1, HSPD1, IARS1, ILF2, INTS1, INTS4, INTS6, IQGAP1, KARS1, KHDRBS1, KIF14, KIF22, KIF23, KIF2C,
KIFC1, KPNB1, LARS1, LAS1L, LDHA, LDHB, LMNA, LOC341378, LRRC40, LUC7L, LUC7L2, MAD1L1, MAGED2, MAP4, MARS1, MATR3, MDC1, MKI67, MOB1A, MOCOS, MORF4L1, MORF4L2, MRGBP, MSH2, MSH6,
MTA1, MTA2, MTREX, MUS81, MVP, MYBBP1A, MYH9, NACA, NACC1, NAT10, NCAPD3, NEFM, NELFA, NELFB, NMD3, NOLC1, NOM1, NOP2, NOP56, NOP58, NOP9, NPM1, NSUN5, NUCLEOLIN, NUDT21,
NUMA1, NUP153, OGDH, OGDHL, ORC1, PARN, PARP1, PARP4, PATL1, PAXIP1, PBRM1, PCBP1, PCBP2, PCMT1, PDCD11, PDIA4, PDIA6, PDS5A, PFKP, PGAM1, PGAM5, PGK1, PHF8, PHGDH, PKM,
PKP3, PLOD3, PNN, PNO1, POLD1, POLDIP3, POLR1A, POLR1B, POLR1E, POLR1G, PPP1CC, PRDX1, PRDX2, PRDX6, PRKRIP1, PRMT1, PRPF19, PRPF40A, PRPF8, PTBP1, PTTG2, PUF60, PUM1, PUM2, PWP2,
RAB33B, RABL3, RACGAP1, RAD50, RANGAP1, RBBP5, RBM10, RBM14, RBM15, RBM23, RBM25, RBM28, RBM39, RBMXL1, RCN1, RCOR1, RFC1, RFC2, RFC3, RFC4, RFC5, RFX1, RFX5, RIF1, RIN1,
RIOX2, RPA1, RPL10, RPL10A, RPL11, RPL13A, RPL14, RPL15, RPL17P39, RPL18, RPL18A, RPL18P4, RPL19, RPL21, RPL3, RPL4, RPL5, RPL6, RPL7, RPL7A, RPL8, RPLP0, RPRD2, RPS2, RPS27A,
RPS3, RPS4X, RPS4Y1, RPS6, RPS8, RPS9, RRM2, RRN3, RSL1D1, RUVBL1, RUVBL2, S100A7, SART3, SCAF11, SCAF4, SCAF8, SEPTIN2, SEPTIN9, SF3B1, SF3B3, SFPQ, SLC26A8, SLTM, SLX1B, SLX4,
SLX4IP, SMARCA1, SMARCA4, SMARCA5, SMARCC2, SMC1A, SMC3, SNRNP200, SPTAN1, SRP68, SRRM1, SRRM2, STRBP, TAF10, TAF15, TAF6, TANC1, TARDBP, TBL3, TCF20, TCOF1, TERF2, TKT, TMPO, TNPO2,
TOP1, TOP2A, TOP2B, TPI1, TPR, TPX2, TRIM28, TRIM32, TRIP13, TUBA1B, TUBA3E, TUBB, TUBB2A, TUBB4B, TUBB6, U2AF1, U2AF2, U2SURP, UBA1, UBAP2L, UBTF, USO1, USP39, UTP18, VAT1,
VIM, VIRMA, WAPL, WDR3, WDR36, WRNIP1, WTAP, XPO1, XRCC5, XRCC6, YLPM1, YWHAE, YWHAG, ZC3H13
